# Digitonin

Organism: Homo sapiens
Source: DSigDB
Evidence: text mining of abstracts

Genes named with it (5):
- CDT1 (chromatin licensing and DNA replication factor 1): PMID 22349056, 23062361, 23999162, 23999162, 23999162
- ATP8A2 (ATPase phospholipid transporting 8A2): PMID 23943123, 23702223, 24862274, 21410437, 21805860, 20691655
- CYCS (cytochrome c, somatic): PMID 21951169, 22848756, 21933711, 22842546, 21410437, 22480420
- PHETA1 (PH domain containing endocytic trafficking adaptor 1): PMID 24464802, 24464802, 24464802, 24751575, 24751575
- WDTC1 (WD and tetratricopeptide repeats 1): PMID 20155390, 24862274, 21899518, 20026031, 20691655
